microRNA set: smooth muscle cell migration
Species: Homo sapiens
Database: miEAA, miRPathDB GO Biological process mature

microRNAs (17):
- hsa-miR-125a-5p
- hsa-miR-126-3p
- hsa-miR-133a-3p
- hsa-miR-140-5p
- hsa-miR-143-3p
- hsa-miR-145-5p
- hsa-miR-148a-3p
- hsa-miR-17-5p
- hsa-miR-204-5p
- hsa-miR-206
- hsa-miR-21-5p
- hsa-miR-224-5p
- hsa-miR-23a-3p
- hsa-miR-26b-5p
- hsa-miR-29b-3p
- hsa-miR-6789-5p
- hsa-miR-9-5p
